Organism: Homo sapiens
Source: Harmonizome dataset DepMap CRISPR Gene Dependency
Set type: cell line
Association: gene-cell line associations by sensitivity of cell line to gene knockdown
Measurement: relative cell proliferation

Genes (565):
BICC1, CRB3, DVL2, KLHL42, GLIS3, OR13G1, BTBD3, ZNF582, MYL12A, UBE2D1, ARHGEF18, DUOXA1, TLE1, RNF126, RNF5, RRAS2, PHACTR4, ST6GAL1, MMD, RP1, KLRC3, ATP8B1, PCDHA11, SPSB1, RSF1,
PFKFB3, OR11A1, B3GNT5, ADSS1, ZNF331, MOV10L1, OR14I1, SETD3, ID2, SH3TC2, BCL10, CARD10, THBS1, OR5B3, KRT85, BORCS6, MAP3K1, PATJ, RPGR, NAV2, MAGEA6, GPR21, SSR3, SLC26A11, HTRA4,
OSTF1, MLN, ABI1, KSR1, SLC25A47, OR2W3, TRIO, RASSF8, CLEC14A, OR8H2, CD44, BAG6, RHOV, DUSP14, PCDHB1, SOS2, SLCO5A1, CNEP1R1, CEP104, RARA, KRTAP6-1, SMYD2, EIF2D, SYNGR4, SHOC1,
NUCB1, LRRC8E, N4BP3, PIGQ, HHIPL2, PIGK, COA8, NAV1, TRIM77, FIBIN, SMIM18, UGCG, PTGDS, CCDC125, USP47, CLSTN2, PRIMA1, PIGV, TNR, CD59, PRKCI, LCTL, VWA7, TM9SF2, STT3B,
CPNE3, KCNRG, TYROBP, DYNC1I1, MPDU1, ABCA10, VSX1, MFN1, EEIG1, DEFB128, C1orf35, PDC, TLX3, TOX3, PARD3, ALG9, TGIF2, GPC1, TMX1, GALC, RAET1G, ACSM5, GNA13, F11R, SLC2A14,
JTB, KLHL20, CDON, DMRTA1, CACNG5, TMEM220, C5orf24, NKX3-2, OR4K5, CHADL, SLC18A1, TMEM165, FSTL1, ADAMTS9, SSR4, TM2D2, OR2B3, QTMAN, MTNR1B, LHFPL7, KLHL41, COG5, ZNF235, PHF8, IMPG2,
SLC35A3, PTGS1, SYCP3, C5, GRAMD1A, LAMB2, ALG6, LRRC24, GZMA, UBXN2A, ELN, PGRMC2, EIF4EBP2, SSR2, TMPRSS2, NME6, TPRG1L, PALS2, RLIM, REG1B, SMAD3, SERPINA9, KHSRP, OR2T35, SNAI2,
SYNC, FOXA2, GIT1, SLAIN2, CCDC69, TAB1, DLG5, HIRIP3, EEF1D, TOP1MT, CYP24A1, BRK1, PARD6B, APIP, SUV39H1, FBXO28, RNASEH1, ODAD3, KIR3DL3, LEMD3, CDC50B, SRC, CRK, SIRT7, MTF1,
CHSY3, PAIP1, OGFOD2, ZFPL1, KRTAP19-1, GDF15, DLX4, UBE2Q2, TRIM32, SERPINE2, CLTA, SCNN1D, GCG, MTMR3, VKORC1L1, GLYCTK, C2orf80, CEP295, TM2D1, PPARD, ABCD2, MIXL1, RAB3IP, TANGO2, ZNF707,
KLHL17, HSPA13, TYW2, IRF2BP2, HMGB4, DYDC2, NDUFA3, GRXCR2, PIK3R2, SLC39A6, KDM1A, MUC21, MYBL1, TMEM179, VPS4B, PKN1, CCDC22, MARCHF8, SHC1, TEX261, REM1, PIGU, CFH, FCN3, HTT,
CTAG2, OVOL1, SBK1, IP6K3, FCER2, BECN1, EFCC1, GRAMD1C, SDHAF1, PACC1, LIN7C, BOLA3, PXMP2, RNF212, SLC16A6, ARHGAP1, HNF1B, UQCC2, TAS2R46, PIGM, SH3BP5L, CEP15, RER1, STT3A, CTNNA3,
A4GALT, ZZZ3, PLPP3, WFDC5, SMOX, ZNF557, SCOC, ITGB1, KRT71, ELOVL1, KRTAP5-5, AFDN, SNX2, KRTCAP2, DPM3, CUL4B, TVP23A, UAP1, ANKRD22, PIPOX, KLRC2, ATL1, TLR5, APH1A, ZNF736,
MB21D2, DNAJC4, CYFIP1, GLTPD2, UMOD, HKDC1, PTGFRN, ZNF750, CIMIP2A, PKP1, GSC, MTM1, VASP, ZNF428, MT1G, MGAT1, LCK, OR2D2, PANK2, FBXO17, CCDC85B, SGCA, MINPP1, PGRMC1, GALR3,
VWCE, UVRAG, IER3IP1, EPPIN, ANKRD50, ALG8, TTC19, ARVCF, PADI1, TEAD1, TRIML1, AASDHPPT, ONECUT1, ATXN2L, EPM2A, PFKM, SOWAHA, DLK1, PHF14, SPAG8, CRYBA1, RAD51AP2, PANX2, EGFR, ZBTB4,
PGBD2, RNF167, SNX21, FAM89B, ZP2, SNX17, MERTK, SYDE1, FNDC3B, ZNF552, RNF207, EHBP1, UPF3A, ALG10B, UPP2, RFX2, JUNB, RAPGEF1, NPNT, ZNF813, DPM2, MOXD1, DENND4B, SLC25A28, FHIP2A,
TAF4, MON2, CYSLTR2, OR6C1, DAGLB, MARVELD3, FBXL2, MIMS1, WAPL, CPO, RHOG, MRPL22, STK11, SCN4B, CYP2D6, ZNF366, ELMO2, APBA3, ZBTB7A, PIGX, B3GALT6, FANCE, MPI, HSD17B4, CST6,
SERINC4, SEC62, TARBP1, IQGAP3, KANK4, VWA8, FBXO21, AP5B1, LAMA4, SLC35A2, MEDAG, GTF3C6, MUCL3, HBS1L, VIPR2, PTN, CHRM2, SYDE2, UQCC1, B3GALNT2, ZNF628, ADIPOR2, COL4A6, TMEM126B, H3-4,
RIT2, ADGRL1, COG7, RMI2, WHAMM, UGP2, LMO4, JUN, NHLRC4, GNG7, RAB32, SP3, P2RX4, SPCS1, CAPS2, RSPH1, ATMIN, SHOC2, SFTA2, EXD2, GPAA1, SOX9, OSBPL8, ARHGAP27, EEF1AKMT3,
ALG10, HOXB6, NFAM1, FHOD1, PORCN, ICMT, SMDT1, ACTR5, CAPN10, PTH2, OR2L5, AQP6, RMND5A, SOWAHD, IBA57, PDS5B, LEFTY2, PHF23, XKRX, TPO, R3HDM4, ST3GAL1, PMM2, KHDC1L, UBR7,
ADA, ARF6, PCDH18, SLC25A27, LAMTOR1, HMG20A, C1orf115, OXGR1, ACACA, VPS53, GABRA6, MYO7A, CAMLG, PLA2G4F, WNT1, SLC6A7, SLC44A1, L3HYPDH, KIF3C, XYLT2, DHX30, SYNCRIP, BANK1, C1QTNF12, GREB1,
CCNC, PIK3R4, C3orf38, KCNJ9, PGM3, TMEM102, IGSF6, JOSD1, ZNF124, TMIE, CDKL3, PDK4, IGSF9B, HELB, FZD7, DYNC2LI1, NT5C, TBC1D24, LDHA, WFDC2, LIG3, HYLS1, DRD4, H2BC26, PKN2,
SPIC, MAGT1, FHDC1, ZFX, PRKD1, TP53BP2, DNAAF19, AMBRA1, NR6A1, MAP3K7, NDUFS6, ZFP36L2, NGB, RNF112, TENT5C, MCOLN1, CHIT1, MFNG, DDX28, NLRP8, RET, PGP, MTHFD2L, AK3, FHIP1B,
CXCR6, CALR3, MSL1, ATRNL1, SLC35F2, LY6G5C, TMEM216, MAP2K7, TMEM185B, GNB1, PDCL3, S1PR2, TRAM2, TREX1, NR1H4

Gene list: SNU761
cell line derived from liver (Cancer Cell Line Encyclopedia)
Link: https://depmap.org/portal/cell_line/ACH-000537
